Organism: Homo sapiens
Source: Harmonizome dataset CTD Gene-Chemical Interactions
Set type: chemical
Association: gene-chemical associations by manual literature curation
Measurement: association by literature curation

Genes (19):
- ACTA2 (actin alpha 2, smooth muscle)
- ALB (albumin)
- BNIP3L (BCL2 interacting protein 3 like)
- COL3A1 (collagen type III alpha 1 chain)
- DCK (deoxycytidine kinase)
- EDN1 (endothelin 1)
- GYPA (glycophorin A (MNS blood group))
- IFNA2 (interferon alpha 2)
- IFNG (interferon gamma)
- MMP1 (matrix metallopeptidase 1)
- NOS3 (nitric oxide synthase 3)
- SLC22A1 (solute carrier family 22 member 1)
- SLC22A2 (solute carrier family 22 member 2)
- SLC22A3 (solute carrier family 22 member 3)
- SLC25A19 (solute carrier family 25 member 19)
- SLC28A1 (solute carrier family 28 member 1)
- SLC6A4 (solute carrier family 6 member 4)
- TGFB1 (transforming growth factor beta 1)
- TIMP1 (TIMP metallopeptidase inhibitor 1)

Gene set: Lamivudine
Link: http://ctdbase.org/detail.go?type=chem&acc=D019259
